Organism: Homo sapiens
Source: Gene Ontology annotations
Aspect: molecular function
Evidence codes: EXP inferred from experiment; IBA biological aspect of ancestor; IDA direct assay; IEA electronic annotation; IMP mutant phenotype; TAS traceable author statement

Genes annotated directly (8):
- HYAL2 (hyaluronidase 2): enables, IDA PMID:11944887; IDA (part of hyaluronan catabolic process; occurs in membrane raft) PMID:15090545; IDA PMID:16600643; IDA PMID:17170110; 5 more
- CEMIP2 (cell migration inducing hyaluronidase 2): enables, IDA PMID:37527776
- HYAL3 (hyaluronidase 3): enables, IDA PMID:11944887; EXP PMID:12084718; IDA PMID:12084718; IDA PMID:17170110; 2 more
- SPAM1 (sperm adhesion molecule 1): enables, TAS; IEA; IBA
- HYAL1 (hyaluronidase 1): enables, IDA PMID:11296287; IDA PMID:11944887; IDA PMID:12084718; IDA PMID:17170110; 9 more
- HYAL4 (hyaluronidase 4): enables, TAS PMID:10493834; TAS; IEA; IBA
- CEMIP (cell migration inducing hyaluronidase 1): enables, IMP PMID:23509262; EXP PMID:24269685; TAS; IEA
- OGA (O-GlcNAcase): enables, TAS PMID:9811929

Shown not to apply (4):
- HYAL2 : enables, IDA PMID:11296287
- HYAL3 : enables, IDA PMID:12084718
- CEMIP2 : enables, IMP PMID:37196767
- HYAL1 : enables, IDA PMID:12084718

GO term: hyalurononglucosaminidase activity
Catalysis of the random hydrolysis of (1->4) linkages between N-acetyl-beta-D-glucosamine and D-glucuronate residues in hyaluronate.
Identifier: GO:0004415
Synonyms: hyaluronoglucosaminidase activity
Parent terms: is a hexosaminidase activity
